Organism: Homo sapiens
Source: Harmonizome dataset HMDB Metabolites of Enzymes
Set type: metabolite
Association: protein-metabolite associations by manual literature curation
Measurement: association by literature curation

Genes (34):
- APOA1 (apolipoprotein A1)
- APOA4 (apolipoprotein A4)
- APOA5 (apolipoprotein A5)
- APOB (apolipoprotein B)
- APOC3 (apolipoprotein C3)
- APOE (apolipoprotein E)
- CD36 (CD36 molecule (CD36 blood group))
- CEL (carboxyl ester lipase)
- CES1 (carboxylesterase 1)
- CETP (cholesteryl ester transfer protein)
- CPT1A (carnitine palmitoyltransferase 1A)
- CPT1B (carnitine palmitoyltransferase 1B)
- CPT2 (carnitine palmitoyltransferase 2)
- DGAT1 (diacylglycerol O-acyltransferase 1)
- DGAT2 (diacylglycerol O-acyltransferase 2)
- LIPA (lipase A, lysosomal acid type)
- LIPC (lipase C, hepatic type)
- LIPE (lipase E, hormone sensitive type)
- LIPF (lipase F, gastric type)
- LIPG (lipase G, endothelial type)
- LPL (lipoprotein lipase)
- MGLL (monoglyceride lipase)
- MOGAT1 (monoacylglycerol O-acyltransferase 1)
- MOGAT2 (monoacylglycerol O-acyltransferase 2)
- MOGAT3 (monoacylglycerol O-acyltransferase 3)
- MTTP (microsomal triglyceride transfer protein)
- P4HB (prolyl 4-hydroxylase subunit beta)
- PLB1 (phospholipase B1)
- PNLIP (pancreatic lipase)
- PNLIPRP1 (pancreatic lipase related protein 1)
- PNLIPRP2 (pancreatic lipase related protein 2 (gene/pseudogene))
- PNPLA3 (patatin like domain 3, 1-acylglycerol-3-phosphate O-acyltransferase)
- PNPLA4 (patatin like domain 4, phospholipase and triacylglycerol lipase)
- SLC27A1 (solute carrier family 27 member 1)

Gene set: TG(18:1(9Z)/22:2(13Z,16Z)/20:2n6)
Link: http://www.hmdb.ca/metabolites/HMDB50108
